# absent trabeculae carneae

Organism: Mus musculus
Source: Mouse Genome Informatics, Mammalian Phenotype annotations of single-gene genotypes

missing supporting bundles of muscular fibers lining the walls of the ventricles of the heart

Genes whose perturbation gives this phenotype (13):
- Hand2 (heart and neural crest derivatives expressed 2): Hand2<tm1Dsr>/Hand2<tm1Dsr> PMID:9171826
- Tek (TEK receptor tyrosine kinase): Tek<tm1Sato>/Tek<tm1Sato> PMID:9683559
- Por (cytochrome p450 oxidoreductase): Por<tm1Cbk>/Por<tm1Cbk> PMID:11742006
- Xbp1 (X-box binding protein 1): Xbp1<tm1Nogu>/Xbp1<tm1Nogu> PMID:10425189
- Has2 (hyaluronan synthase 2): Has2<tm1Jam>/Has2<tm1Jam> PMID:10930438
- Nr2f2 (nuclear receptor subfamily 2, group F, member 2): Nr2f2<tm1Tsa>/Nr2f2<tm1Tsa> PMID:10215630
- Gjc1 (gap junction protein, gamma 1): Gjc1<tm1.1Kni>/Gjc1<tm1.1Kni> PMID:10903175; Gjc1<tm1Kni>/Gjc1<tm1Kni> PMID:10903175
- Erbb2 (erb-b2 receptor tyrosine kinase 2): Erbb2<tm1Cbm>/Erbb2<tm1Cbm> PMID:9637684; Erbb2<tm1Cbm>/Erbb2<tm2.1Cbm> PMID:10704452; Erbb2<tm1Mul>/Erbb2<tm1Mul> PMID:11809799
- Nkx2-5 (NK2 homeobox 5): Nkx2-5<tm1Wehi>/Nkx2-5<tm1Wehi> PMID:7628699
- Erbb4 (erb-b2 receptor tyrosine kinase 4): Erbb4<tm1Grl>/Erbb4<tm1Grl> PMID:7477376
- Ep300 (E1A binding protein p300): Ep300<tm1Dli>/Ep300<tm1Dli> PMID:9590171
- Htr2b (5-hydroxytryptamine (serotonin) receptor 2B): Htr2b<tm1Lum>/Htr2b<tm1Lum> PMID:10944220
- Nrg1 (neuregulin 1): Nrg1<tm1Gne>/Nrg1<tm1Gne> PMID:9362461

Identifier: MP:0000296
Synonyms: absence of ventricular trabeculae; absent columnae carneae; absent fleshy beams; absent Rathke bundles; absent ventricular trabeculae
Parent terms: is a absent myocardial trabeculae; is a abnormal trabecula carnea morphology
